# cefacetrile

Organism: Homo sapiens
Source: Probes & Drugs

Targets (8):
- ESR1 (estrogen receptor 1): biochemical pActivity 7.2
- KDR (kinase insert domain receptor): biochemical pActivity 4.68
- MRCA: inhibitor
- MRCB: inhibitor
- NR1I2 (nuclear receptor subfamily 1 group I member 2): biochemical pActivity 6.41
- PGR (progesterone receptor): biochemical pActivity 5.0
- PTGS1 (prostaglandin-endoperoxide synthase 1): biochemical pActivity 5.0
- PTGS2 (prostaglandin-endoperoxide synthase 2): biochemical pActivity 4.6
